# Thyroid_Jarzab05_102genes

Organism: Homo sapiens
Source: GeneSigDB
Tissue: Thyroid
Study organism: Human
Platform: affy_U133A
Source paper: PMID 15735049, Table21

Table 2. All genes obtained by RFR for gene sets of 1 to 100 genes NOTE: Genes are listed according to size of the smallest set in which they appear. Median Signal Log Ratio (SLR) and SLR range  as well as results of paired sample analysis by MAS 5 algorithm  are given. Last two columns provide the references to other studies in thyroid cancer [genes given by Huang et al. (2) are in boldface] and results of RFR analysis done by us on Huang's data. * LocusLink (UniGene where not available)

Genes (99):
- SLC34A2 (solute carrier family 34 member 2)
- BMERB1 (bMERB domain containing 1)
- IKBKE (inhibitor of nuclear factor kappa B kinase subunit epsilon)
- RNF24 (ring finger protein 24)
- PARP4 (poly(ADP-ribose) polymerase family member 4)
- IFT70A (intraflagellar transport 70A)
- MEGF9 (multiple EGF like domains 9)
- CLDN10 (claudin 10)
- LMO3 (LIM domain only 3)
- FDFT1 (farnesyl-diphosphate farnesyltransferase 1)
- GFUS (GDP-L-fucose synthase)
- DUSP6 (dual specificity phosphatase 6)
- CTSC (cathepsin C)
- ANKRD46 (ankyrin repeat domain 46)
- SFN (stratifin)
- GJB3 (gap junction protein beta 3)
- RADX (RPA1 related single stranded DNA binding protein, X-linked)
- KLHDC8A (kelch domain containing 8A)
- SOSTDC1 (sclerostin domain containing 1)
- EBAG9 (estrogen receptor binding site associated antigen 9)
- HBA1 (hemoglobin subunit alpha 1)
- FNDC4 (fibronectin type III domain containing 4)
- CHI3L1 (chitinase 3 like 1)
- PHF10 (PHD finger protein 10)
- BMP1 (bone morphogenetic protein 1)
- IL13RA1 (interleukin 13 receptor subunit alpha 1)
- LGALS3 (galectin 3)
- SLC27A6 (solute carrier family 27 member 6)
- TUSC3 (tumor suppressor candidate 3)
- FLII (FLII actin remodeling protein)
- GABBR2 (gamma-aminobutyric acid type B receptor subunit 2)
- SCEL (sciellin)
- WWOX (WW domain containing oxidoreductase)
- MLF1 (myeloid leukemia factor 1)
- MRC2 (mannose receptor C-type 2)
- CCL15 (C-C motif chemokine ligand 15)
- MKRN2 (makorin ring finger protein 2)
- COL8A2 (collagen type VIII alpha 2 chain)
- MYH10 (myosin heavy chain 10)
- MTMR4 (myotubularin related protein 4)
- TIMP1 (TIMP metallopeptidase inhibitor 1)
- S100A11 (S100 calcium binding protein A11)
- ETV5 (ETS variant transcription factor 5)
- CCND1 (cyclin D1)
- LRP4 (LDL receptor related protein 4)
- MET (MET proto-oncogene, receptor tyrosine kinase)
- STXBP5L (syntaxin binding protein 5L)
- FLRT3 (fibronectin leucine rich transmembrane protein 3)
- TREM1 (triggering receptor expressed on myeloid cells 1)
- TCFL5 (transcription factor like 5)
- EPS8 (EGFR pathway substrate 8, signaling adaptor)
- RXRG (retinoid X receptor gamma)
- PLAU (plasminogen activator, urokinase)
- CAMK2N1 (calcium/calmodulin dependent protein kinase II inhibitor 1)
- IGSF1 (immunoglobulin superfamily member 1)
- S100A6 (S100 calcium binding protein A6)
- CTH (cystathionine gamma-lyase)
- GATM (glycine amidinotransferase)
- COL13A1 (collagen type XIII alpha 1 chain)
- TLE4 (TLE family member 4, transcriptional corepressor)
- TMPRSS4 (transmembrane serine protease 4)
- DPP4 (dipeptidyl peptidase 4)
- S100A14 (S100 calcium binding protein A14)
- HBB (hemoglobin subunit beta)
- CITED1 (Cbp/p300 interacting transactivator with ED-rich tail 1)
- FN1 (fibronectin 1)
- MVP (major vault protein)
- SLIT1 (slit guidance ligand 1)
- QPCT (glutaminyl-peptide cyclotransferase)
- CCND2 (cyclin D2)
- PDZK1IP1 (PDZK1 interacting protein 1)
- DTX4 (deltex E3 ubiquitin ligase 4)
- CDH3 (cadherin 3)
- SLPI (secretory leukocyte peptidase inhibitor)
- PAXIP1 (PAX interacting protein 1)
- LCN2 (lipocalin 2)
- MPZL2 (myelin protein zero like 2)
- NRP2 (neuropilin 2)
- SERPINA1 (serpin family A member 1)
- CD44 (CD44 molecule (IN blood group))
- AGR2 (anterior gradient 2, protein disulphide isomerase family member)
- HSBP1 (heat shock factor binding protein 1)
- ST14 (ST14 transmembrane serine protease matriptase)
- CWH43 (cell wall biogenesis 43 C-terminal homolog)
- COMP (cartilage oligomeric matrix protein)
- SLC25A15 (solute carrier family 25 member 15)
- RIOX2 (ribosomal oxygenase 2)
- CALCOCO2 (calcium binding and coiled-coil domain 2)
- NPC2 (NPC intracellular cholesterol transporter 2)
- STRA6 (signaling receptor and transporter of retinol STRA6)
- PRUNE1 (prune exopolyphosphatase 1)
- LAMB3 (laminin subunit beta 3)
- PAM (peptidylglycine alpha-amidating monooxygenase)
- KRT19 (keratin 19)
- TGFA (transforming growth factor alpha)
- NRCAM (neuronal cell adhesion molecule)
- P4HA2 (prolyl 4-hydroxylase subunit alpha 2)
- PRSS23 (serine protease 23)
- ENDOD1 (endonuclease domain containing 1)
